symbiont defense to host-produced reactive oxygen species
Candida albicans SC5314, Gene Ontology annotations

A process in which a symbiont alters or subverts either the host signal transduction pathways leading to the production of reactive oxygen species as part of the host innate immune response.

Identifier: GO:0052164
Synonyms: evasion or tolerance by organism of host-produced reactive oxygen species; evasion or tolerance by organism of reactive oxygen species produced during host defense response; evasion or tolerance by symbiont of host-produced reactive oxygen species; evasion or tolerance of defense-related host metabolic burst; evasion or tolerance of defense-related host oxidative burst; evasion or tolerance of defense-related host respiratory burst
Parent terms: is a cellular response to oxidative stress; is a symbiont-mediated perturbation of host innate immune response
Aspect: biological process
Evidence codes: IGI genetic interaction; IMP mutant phenotype

Genes annotated directly (2):
- SOD4 (Sod4p): acts upstream of or within, IGI with CGD:CAL0004456 PMID:19019164
- SOD5 (Sod5p): acts upstream of or within, IMP PMID:19019164
